Organism: Homo sapiens
Source: ChEA3, ARCHS4 co-expression library
Content: the 300 genes whose expression follows the factor's most closely across public RNA-seq samples

Co-expressed genes (300):
ZNF441, ZNF189, RANP5, ARID5B, CYCSP12, UBL5P3, BANF2, HNRNPCP8, ZCCHC9, METTL15P3, MARCHF7, TTC3P1, PCMTD1P3, SPA17, ZIC2, HSPE1P6, RBBP6, DCTN5, EI24P3, DDHD1, MRPS21P8, VN2R3P, GCSHP2, THAP12, KRT18P26,
GNL2P1, UQCRC2P1, ANKRD13C, LSM11, VN1R31P, ZNF69, RPL36AP6, TPMTP2, SRSF6, TKTL1, SUMO2P16, OR10J3, OR8D2, DNTTIP2, TOPAZ1, YWHAZP7, EFCAB7, TIGD1, RBM44, NPC1L1, IGKV3-31, SLF2, ZNF23, FABP12, ZNF57,
GAPDHP62, OR2L13, ENAH, CCDC15, PKD1L3, SRSF3, KCNB2, IGKV1D-32, MORF4L1, ANKRD20A2P, ZFP62, ATG5, WDR73, PIGW, TMSB15B, NEDD1, RPAP2, GRSF1, ARR3, TP53BP1, TEX15, ZNF518B, TDRD15, TUBE1, TUB,
SLC25A24P2, RICTOR, MAP1B, MYEF2, IGKV2D-24, CACUL1, TMEM209, CSTF1, ZNF112, KCTD6, MOS, ZNF251, UCHL5, GDF9, TRIP11, TSPY7P, OOEP, FITM2, CHEK1, UNC5C, OOSP2, LONP2, DDAH1, WDR48, DNM2,
CNOT9, UPF1, DPPA3, CSRP2, MAP4K3, RBM46, SGCE, CBX3P9, PAIP1, U2AF2, RNF20, BCL2L10, EFCAB6, ZNF840P, RBPJ, MINK1, CEP95, ABCD1P5, PRKCSH, EIF4E, MTA2, FRMD5, NLRP9, SDF4, TMEM33,
ADNP, HSF2, CFAP69, RAB5C, NR3C2, PPP6R1, DPPA3P2, CIB3, FAM13B, NAA15, ZNF540, CFAP58, WDR12, SSX2B, AURKC, HNRNPUL1, PRKACG, RPL35AP23, SLC25A24P1, COX4I2, LCLAT1, LCOR, SZRD1, SRSF10, PPP4R3C,
ACTL8, RNF111, WEE2, RAB1B, INTS1, INPPL1, CCDC148, RPL34P6, PPP1R9B, TRIM77, PAFAH1B2, FGF6, MMAA, DPPA5, SUV39H2, HENMT1, ARF3, CLHC1, NREP, CCDC169, TTC21B, NACC1, NOP9, ZNF280C, GANAB,
CAPZA1, FAM185A, NUDT4, ZFP82, KPNA7, EBLN1, PCNX3, HPF1, MOGS, EZH2P1, LZTFL1, ZNF667, BTG4, TUBB8P7, PRRC2A, ARID1B, BLTP2, ARHGEF2, EEF1D, ZNF415, EIF4H, GDAP1, HNRNPL, NUDT3, RALY,
PBX2, GRINA, PEX11B, CNTN4, RRM2P2, DIMT1, MTCO3P4, PIEZO1, MRPS31P5, OR8G5, GCFC2, FBRS, SYNJ2BP, CLOCK, ZNF93, SLC35F1, CALM2, ZDHHC15, DAZAP1, ISY1-RAB43, PRPF19, PFN1, CCDC90B, SRGAP2B, ANKRD46,
AQR, MMS22L, HDGF, NUCB1, TBC1D23, PYGO1, RAPGEF6, PMS2, HIF1A, AP3S2, SLC30A7, BRCA2, KLHDC8A, PKN1, MGAT4B, APH1A, ZNF677, TDRD6, SMG5, RAB35, MIPOL1, TSPYL5, ZNF626, MSH4, CORO1B,
NLRP13, PALS2, FAM117B, HNRNPUL2-BSCL2, TUBB7P, EEF1B2P3, CSNK1G2, RANBP17, MCC, RIMS2, ADAD1, SMC3, TDRD1, SUPT6H, ERF, EIF4A3P1, ZNF702P, POLN, TBC1D32, SART1, TPRXL, DPPA2, INTU, BAG6, ARHGDIA,
IL17RD, ZNF260, TLN1, SEC31A, AKT1, PNLDC1, ZNF16, SEPTIN9, TGFBR1, FOXG1, DDX10, TBC1D12, FPGT-TNNI3K, STK31, NELFB, PTENP1, CATSPER2, MPPED2, GPR137C, WNK3, P4HB, ACCSL, TRIM77BP, RNF17, ZNF625

Transcription factor: ZNF502 (zinc finger protein 502)
